Organism: Homo sapiens
Source: Harmonizome dataset PFOCR Pathway Figure Associations 2024
Set type: pathway
Association: protein-pathway associations extracted from figures in published literature
Measurement: association by literature curation

Genes (9):
- CTNNB1 (catenin beta 1)
- DLL1 (delta like canonical Notch ligand 1)
- EGFR (epidermal growth factor receptor)
- FGFR2 (fibroblast growth factor receptor 2)
- FGFRL1 (fibroblast growth factor receptor like 1)
- IGF2R (insulin like growth factor 2 receptor)
- IGFBP3 (insulin like growth factor binding protein 3)
- NOTCH1 (notch receptor 1)
- SOX4 (SRY-box transcription factor 4)

Set: PMC2808058__F2
The effects of the SOX4 and HOXC6 transcriptional networks on PI3K-AKT pathway activation in prostate cancer (Pathway Figure Optical Character Recognition, )
Study: PMC2808058
Link: https://pfocr.wikipathways.org/figures/PMC2808058__F2.html
